# CNS neuron (sensu Vertebrata)

Organism: Danio rerio
Source: Alliance of Genome Resources curated wild-type expression
Aspect: zebrafish anatomy

Genes expressed here (6):
- adra2a (adrenoceptor alpha 2A): (Adult, immunohistochemistry) PMID:18300261
- ca2 (carbonic anhydrase 2): (Pharyngula:Prim-5, RNA in situ) PMID:18322140; (Segmentation:14-19 somites, RNA in situ) PMID:18322140
- calb2b (calbindin 2b): (Larval:Protruding-mouth, immunohistochemistry) PMID:17394162
- eno2 (enolase 2): (Adult, RNA in situ) PMID:17897967
- p2rx3a (purinergic receptor P2X, ligand-gated ion channel, 3a): (Pharyngula:Prim-15, RNA in situ) PMID:17868657
- sox2 (SRY-box transcription factor 2): (Segmentation:1-4 somites, RNA in situ) PMID:20685732

Further genes annotated to more specific terms (277):
hoxc9a, tbx16, shha, pak2b, mdkb, hs6st1b, dpysl3, rtn4b, cnrip1a, hoxc10a, tenm3, vsx2, lhx5, isl1a, rgs3a, dlg1a, nup62l, trim66, trpc3, tal2, hmx2, cadm1b, gad1b, rbpms2b, robo2,
mab21l1, uncx4.1, top2b, trpc5a, efna5b, gria3a, alcama, septin3, rorb, bcan, tlx3b, nrf1, slc17a7a, cadm2a, reln, cadm1a, relnl, dyrk1ab, ikzf5, tenm4, scn8aa, stmn2b, hcrtr2, cntn1b, hoxb9a,
rtn4a, ppp1r1b, camk2d1, fat2, cdh11, onecut1, grid2, clstn1, sema7a, gria4a, nos1, pcdh17, slc17a6a, dab1b, trpc7b, elavl3, slc25a46, pax6a, foxp4, phactr4b, septin8b, nefma, cbln12, pou4f2, kcnj3a,
fgf8a, neurod2, hmx3a, ncam1a, tbx2b, dazap1, igf2bp1, inaa, gria1a, neurod6b, txnb, pax2a, mafba, sox1a, neurod1, brd2a, dusp5, grik2, pvalb6, sema3aa, mcm5, vsx1, gfra1b, mdga1, olig2,
casq2, lhx1a, prdm8b, hoxa9a, dpysl4, pfkfb3, atoh7, nfia, mir34a, sema3ga, sema6d, neurod6a, vldlr, hs6st1a, gjd2a, nkx1-2b, syn1, tlx3a, znf385c, aldoca, lzts2a, ssx2ipb, mb, dkk3a, plxdc1,
adcy8, fmr1, kcna1a, gnaq, ebf3a, septin5a, pcdh19, opn5, septin8a, ca8, islr2, scn1bb, gphna, syn3, gsx1, inab, pax6b, hoxa10b, roraa, celsr3, opn4xa, dpysl5b, alcamb, hs3st3b1b, sim1a,
s1pr5a, kcnab2b, camkvb, atp2a3, camk4, s1pr2, chrna6, isl2a, nlgn4xa, evx2, smad1, dpysl2b, anos1a, pvalb7, pkd1l2a, s100t, csrp1a, mdga2a, septin5b, atxn7, mnx1, mapta, cdh6, il6st, map1lc3b,
gdnfa, nppcl, cadm3, gata2a, ucn1, si:dkey-35i13.1, pax8, skor1b, gphnb, tubb5, isl2b, syn2b, gata3, nkx2.2a, pkd2l1, adarb1a, st8sia4, dab1a, sst1.1, sb:cb11, mnx2b, gabra4, hem, dyrk1aa, srrm4,
camkk2, nxph1, gabra5, dnajb6b, mapk11, itpr1b, prkcg, zfyve26, panx1b, camkvl, igsf21b, sox1b, hoxb10a, evx1, lhx4, inpp5kb, lhx3, egr1, pgk1, urp2, pdzrn3b, cntn2, asic4b, kcnc3a, ptf1a,
hoxc1a, gria3b, chrna3, lingo4b, grid2ipa, mpped1, prkcq, ndrg3b, asic2, lbx1a, slc6a5, cldnk, st6galnac5b, pbxip1b, dgkh, pink1, fxr1, irx1a, skor2, cxcr4b, gria1b, en1b, gad2, mpz, trpm3,
agrn, urp1, sema6ba, st8sia2, foxp1b, nkx6-1, cxcl12a, nhsl1a, cadm2b, tal1, sox4b, lmo1, gria2a, grm1a, irx3a, sncgb, opn4b, meis1b, pappaa, sncb, slc17a6b, dbx1a, cspg5b, hpca, camk2a,
ckbb, gria2b

Identifier: ZFA:0009067
Synonyms: CNS neurons (sensu Vertebrata)
Parent terms: is a neuron
Child terms with annotated genes: Golgi cell (1); granule cell (41); Purkinje cell (65); CNS interneuron (122); retinal ganglion cell (84)
